GO term: flavin-containing compound metabolic process
Species: Arabidopsis thaliana
Database: Gene Ontology annotations
Description: The chemical reactions and pathways involving a flavin, any derivative of the dimethylisoalloxazine (7,8-dimethylbenzo[g]pteridine-2,4(3H,10H)-dione) skeleton, with a substituent on the 10 position.
Identifier: GO:0042726
Synonyms: flavin-containing compound metabolism
Parent terms: is a metabolic process
Child terms with annotated genes: riboflavin metabolic process (11); flavin-containing compound biosynthetic process (12); FMN metabolic process (1); flavin adenine dinucleotide metabolic process (6)
Aspect: biological process
Evidence codes: IBA biological aspect of ancestor; IMP mutant phenotype

Genes annotated directly (1):
- NUDX23 (nudix hydrolase homolog 23): acts upstream of or within, IMP PMID:22505691 | involved in, IBA

Further genes annotated to more specific terms (14):
AT2G20690, PyrD, AT4G11570, PHS1, CRY2, RIBA2, FMN/FHY, CRY1, AT5G23330, GCH, RIBA3, AT5G03430, COS1, AT5G08340
